LXF289 LUNG TenPx31
Homo sapiens, Enrichr library CCLE Proteomics 2020

Set type: proteins with high abundance in a cell line or tissue by mass spectrometry
Resource: https://portals.broadinstitute.org/ccle

Genes (149):
- CYP3A7 (cytochrome P450 family 3 subfamily A member 7)
- PER1 (period circadian regulator 1)
- DDAH2 (DDAH family member 2, ADMA-independent)
- CCDC144A (coiled-coil domain containing 144A)
- CCDC57 (coiled-coil domain containing 57)
- SLC9A3 (solute carrier family 9 member A3)
- SOWAHD (sosondowah ankyrin repeat domain family member D)
- CENPW (centromere protein W)
- ATMIN (ATM interactor)
- ALPK2 (alpha kinase 2)
- FBXL18 (F-box and leucine rich repeat protein 18)
- SPSB2 (splA/ryanodine receptor domain and SOCS box containing 2)
- SPOPL (speckle type BTB/POZ protein like)
- AKR1B15 (aldo-keto reductase family 1 member B15)
- P2RY2 (purinergic receptor P2Y2)
- DDX43 (DEAD-box helicase 43)
- GARRE1 (granule associated Rac and RHOG effector 1)
- NAA20 (N-alpha-acetyltransferase 20, NatB catalytic subunit)
- ANAPC7 (anaphase promoting complex subunit 7)
- FAM50B (family with sequence similarity 50 member B)
- SCLT1 (sodium channel and clathrin linker 1)
- MATN3 (matrilin 3)
- NPTX1 (neuronal pentraxin 1)
- ITGAM (integrin subunit alpha M)
- AKIRIN2 (akirin 2)
- HNF1B (HNF1 homeobox B)
- NME1 (NME/NM23 nucleoside diphosphate kinase 1)
- TBC1D32 (TBC1 domain family member 32)
- SLC39A13 (solute carrier family 39 member 13)
- HAUS2 (HAUS augmin like complex subunit 2)
- FANCA (FA complementation group A)
- CCHCR1 (coiled-coil alpha-helical rod protein 1)
- EPB41L2 (erythrocyte membrane protein band 4.1 like 2)
- JAK2 (Janus kinase 2)
- ELP6 (elongator acetyltransferase complex subunit 6)
- CDKN1C (cyclin dependent kinase inhibitor 1C)
- ABHD15 (abhydrolase domain containing 15)
- ZSCAN12 (zinc finger and SCAN domain containing 12)
- PUS3 (pseudouridine synthase 3)
- CDC37L1 (cell division cycle 37 like 1, HSP90 cochaperone)
- MPEG1 (macrophage expressed 1)
- TUBA1C (tubulin alpha 1c)
- HAUS7 (HAUS augmin like complex subunit 7)
- CAMKK1 (calcium/calmodulin dependent protein kinase kinase 1)
- TENM1 (teneurin transmembrane protein 1)
- DZIP3 (DAZ interacting zinc finger protein 3)
- DPY19L1 (dpy-19 like C-mannosyltransferase 1)
- CNTNAP3 (contactin associated protein family member 3)
- EMILIN2 (elastin microfibril interfacer 2)
- IL2RG (interleukin 2 receptor subunit gamma)
- CKAP5 (cytoskeleton associated protein 5)
- IRF7 (interferon regulatory factor 7)
- SLC16A4 (solute carrier family 16 member 4)
- ENTPD1 (ectonucleoside triphosphate diphosphohydrolase 1)
- FANCL (FA complementation group L)
- EID2 (EP300 interacting inhibitor of differentiation 2)
- PGM2L1 (phosphoglucomutase 2 like 1)
- NAMPT (nicotinamide phosphoribosyltransferase)
- MALT1 (MALT1 paracaspase)
- EIF4G2 (eukaryotic translation initiation factor 4 gamma 2)
- UBBP4 (ubiquitin B pseudogene 4)
- HPGD (15-hydroxyprostaglandin dehydrogenase)
- ACKR3 (atypical chemokine receptor 3)
- LSM14A (LSM14A mRNA processing body assembly factor)
- IGHG3 (immunoglobulin heavy constant gamma 3 (G3m marker))
- DYNLL1 (dynein light chain LC8-type 1)
- WDR62 (WD repeat domain 62)
- TLR7 (toll like receptor 7)
- BLTP3A (bridge-like lipid transfer protein family member 3A)
- PLGRKT (plasminogen receptor with a C-terminal lysine)
- KBTBD4 (kelch repeat and BTB domain containing 4)
- MT1L (metallothionein 1L (pseudogene))
- PLAG1 (PLAG1 zinc finger)
- EIF3K (eukaryotic translation initiation factor 3 subunit K)
- JCAD (junctional cadherin 5 associated)
- JCHAIN (joining chain of multimeric IgA and IgM)
- DUSP28 (dual specificity phosphatase 28)
- DUSP16 (dual specificity phosphatase 16)
- FSIP2 (fibrous sheath interacting protein 2)
- EME1 (essential meiotic structure-specific endonuclease 1)
- HYLS1 (HYLS1 centriolar and ciliogenesis associated)
- SLC2A3 (solute carrier family 2 member 3)
- LDLRAD3 (low density lipoprotein receptor class A domain containing 3)
- PSTPIP1 (proline-serine-threonine phosphatase interacting protein 1)
- CD48 (CD48 molecule)
- DUSP14 (dual specificity phosphatase 14)
- ATG16L1 (autophagy related 16 like 1)
- IGKC (immunoglobulin kappa constant)
- OARD1 (O-acyl-ADP-ribose deacylase 1)
- NR1H2 (nuclear receptor subfamily 1 group H member 2)
- ELP2 (elongator acetyltransferase complex subunit 2)
- TMEM245 (transmembrane protein 245)
- SLAMF7 (SLAM family member 7)
- MARK4 (microtubule affinity regulating kinase 4)
- PPP1R26 (protein phosphatase 1 regulatory subunit 26)
- EYA1 (EYA transcriptional coactivator and phosphatase 1)
- SPATS2 (spermatogenesis associated serine rich 2)
- AGO3 (argonaute RISC catalytic component 3)
- CUTC (cutC copper transporter)
- KIAA1549 (KIAA1549)
- KIF26B (kinesin family member 26B)
- SH3BGR (SH3 domain binding glutamate rich protein)
- OTUD4 (OTU deubiquitinase 4)
- SFI1 (SFI1 centrin binding protein)
- DCUN1D4 (defective in cullin neddylation 1 domain containing 4)
- IGHG1 (immunoglobulin heavy constant gamma 1 (G1m marker))
- CACNB3 (calcium voltage-gated channel auxiliary subunit beta 3)
- ASB3 (ankyrin repeat and SOCS box containing 3)
- EZR (ezrin)
- RNF216 (ring finger protein 216)
- SNAPC2 (small nuclear RNA activating complex polypeptide 2)
- WHR1 (winged helix repair factor 1)
- TRMO (tRNA methyltransferase O)
- KCTD15 (potassium channel tetramerization domain containing 15)
- DENND1B (DENN domain containing 1B)
- CNN1 (calponin 1)
- PPME1 (protein phosphatase methylesterase 1)
- URI1 (URI1 prefoldin like chaperone)
- WWC1 (WW and C2 domain containing 1)
- SPDL1 (spindle apparatus coiled-coil protein 1)
- AMPD1 (adenosine monophosphate deaminase 1)
- ANLN (anillin, actin binding protein)
- RRAD (RRAD, Ras related glycolysis inhibitor and calcium channel regulator)
- PDE3B (phosphodiesterase 3B)
- MTCL1 (microtubule crosslinking factor 1)
- FBXO45 (F-box protein 45)
- UXT (ubiquitously expressed prefoldin like chaperone)
- FUOM (fucose mutarotase)
- SLC25A26 (solute carrier family 25 member 26)
- FAM167A (family with sequence similarity 167 member A)
- RPL37 (ribosomal protein L37)
- ZNF696 (zinc finger protein 696)
- VPS13B (vacuolar protein sorting 13 homolog B)
- EEF1D (eukaryotic translation elongation factor 1 delta)
- EFHC1 (EF-hand domain containing 1)
- TRIM65 (tripartite motif containing 65)
- PHOX2B (paired like homeobox 2B)
- NLRP10 (NLR family pyrin domain containing 10)
- CYB5R2 (cytochrome b5 reductase 2)
- DCUN1D5 (defective in cullin neddylation 1 domain containing 5)
- ASPM (assembly factor for spindle microtubules)
- RGS1 (regulator of G protein signaling 1)
- SNAPC3 (small nuclear RNA activating complex polypeptide 3)
- BIRC2 (baculoviral IAP repeat containing 2)
- GTPBP2 (GTP binding protein 2)
- RNF17 (ring finger protein 17)
- TNFAIP1 (TNF alpha induced protein 1)
- TSC22D1 (TSC22 domain family member 1)
- ABCC2 (ATP binding cassette subfamily C member 2)
